Compounds and their targets, DrugCentral
Organism: Zaire ebolavirus (strain Kikwit-95)

ansuvimab: Envelope glycoprotein (GP; antibody binding; mechanism of action; pKd 9.7; glycoprotein)
atoltivimab: Envelope glycoprotein (GP; antibody binding; mechanism of action; pKd 8.11; glycoprotein)
maftivimab: Envelope glycoprotein (GP; antibody binding; mechanism of action; pKd 8.48; glycoprotein)
odesivimab: Envelope glycoprotein (GP; antibody binding; mechanism of action; pKd 8.08; glycoprotein)
